microRNA set: Them6
Species: Mus musculus
Database: miEAA, miRTarBase mature

microRNAs (2):
mmu-miR-301b-3p, mmu-miR-15a-5p
